# Breast Adenocarcinoma

Organism: Homo sapiens
Source: Harmonizome dataset DisGeNET Gene-Disease Associations
Set type: disease
Association: gene-disease associations curated from genetic association studies
Measurement: genetic association by data aggregation from genome-wide association and other genetic association studies

A breast carcinoma that originates in the milk ducts and/or lobules (glandular tissue) of the breast. (Human Disease Ontology, DOID_3458)

Genes (211):
ABCB1, ABCG2, ACSBG1, ACTB, ADCYAP1, AGR2, AHSA1, AIMP2, AKR1B1, AKT1, AKT2, ALB, ALDH3A1, ANKRD1, ANXA5, AR, ARID1A, ARID1B, BAP1, BAX, BCL2, BECN1, BRAF, BRCA1, BRCA2,
BRIP1, BTC, BTK, CA8, CADM1, CANX, CASP8, CASP9, CAV1, CCN5, CCT4, CD36, CD40, CD68, CDKN1A, CDKN1B, CHEK2, CRK, CSRP1, CTSB, CXCL10, CXCR3, CYP19A1, CYP1A1, CYP1B1,
DDT, DDX53, DHFR, DNLZ, EGF, EGFR, EGR1, ELK1, EP300, EPCAM, EPHA2, EPHA3, EPHB6, ERBB2, ERBB3, ERBB4, ESR1, FDXR, FGF3, FGF4, FGFR1, FLT1, FMNL1, FNBP1L, FOXA1,
FST, G6PD, GABARAPL1, GATA3, GCLC, GH1, GJA1, GPX1, GRAP2, H2AX, HERC2, HIF1A, HK2, HMGA2, HPSE, HRAS, HSP90AA1, HSPB1, IBSP, IDH1, IGF1, IL1A, IL1B, IL2, INPP4B,
IPO9, IRF9, ITGB3, KAT5, KCNH4, KCNH8, KDM8, KDR, KLF4, KLK3, KRAS, KRT19, LGALS1, LILRB1, LYNX1, MAP1LC3B, MAP2K4, MAP3K13, MAPK1, MAPK14, MCL1, MDK, MDM2, MELK, MFGE8,
MINDY3, MME, MMP14, MMP17, MMP9, MSTN, MT-CO2, MTA1, MUC1, MXI1, MZB1, NCOR1, NDRG1, NFE2L2, NONO, NOTCH1, NOTCH2, NPEPPS, NQO1, NR0B2, NRAS, NUCLEOLIN, NUDT18, OPRM1, PAEP,
PAF1, PALB2, PBRM1, PCNA, PDLIM4, PDLIM7, PDPK1, PGRMC1, PGRMC2, PIK3CA, PIK3CB, PKD1, PLAG1, PLP2, POLDIP2, POU1F1, PPARG, PRL, PROS1, PSAT1, PTEN, PTGS2, PTPN6, PXN, RAG1,
RAPH1, RB1, RNF19A, ROR1, RPS6KA6, SELENOP, SEMA6B, SERPINE1, SLC12A9, SLC20A1, SLC2A1, SLC2A13, SMARCD1, SMUG1, STAT3, TBC1D9, TBL1X, TBL1Y, TBX3, TFF1, TGFB1, TGFBR2, TIMM8A, TJP1, TNF,
TNFSF10, TNFSF18, TOP1, TP53, TRPM2, TRPV6, TXNIP, UGCG, VDR, WASF3, XIAP

Link: https://www.disgenet.org/browser/0/1/0/C0858252
